# dopamine binding

Organism: Mus musculus
Source: Gene Ontology annotations
Aspect: molecular function
Evidence codes: IBA biological aspect of ancestor; IDA direct assay; IEA electronic annotation; ISO sequence orthology; ISS sequence or structural similarity

Binding to dopamine, a catecholamine neurotransmitter formed by aromatic-L-amino-acid decarboxylase from 3,4-dihydroxy-L-phenylalanine.

Genes annotated directly (7):
- Slc6a3 (solute carrier family 6 (neurotransmitter transporter, dopamine), member 3): enables, IDA PMID:18671743
- Drd1 (dopamine receptor D1): enables, ISO; IEA
- Gpr143 (G protein-coupled receptor 143): enables, IEA; ISS; IBA; ISO
- Drd2 (dopamine receptor D2): enables, IDA (occurs in corpus striatum) PMID:15716360; ISO; IEA
- Th (tyrosine hydroxylase): enables, ISO
- Drd4 (dopamine receptor D4): enables, ISS; ISO; IEA
- Drd5 (dopamine receptor D5): enables, IEA; ISO

Identifier: GO:0035240
Parent terms: is a cation binding; is a catecholamine binding
